# RALGAPB

Organism: Homo sapiens
Source: miEAA, miRTarBase mature

microRNAs (34):
hsa-let-7d-5p, hsa-miR-3920, hsa-miR-15a-5p, hsa-miR-195-5p, hsa-miR-15b-5p, hsa-miR-607, hsa-miR-615-3p, hsa-miR-4711-3p, hsa-miR-503-5p, hsa-miR-342-3p, hsa-miR-6838-5p, hsa-miR-6797-3p, hsa-miR-4540, hsa-miR-646, hsa-miR-6867-5p, hsa-miR-298, hsa-miR-3158-5p, hsa-miR-4524a-5p, hsa-let-7b-5p, hsa-miR-6838-3p, hsa-miR-424-5p, hsa-miR-328-3p, hsa-miR-16-5p, hsa-miR-496, hsa-miR-548n,
hsa-miR-29a-5p, hsa-miR-6752-3p, hsa-miR-562, hsa-miR-497-5p, hsa-miR-4524b-5p, hsa-miR-6076, hsa-miR-381-5p, hsa-miR-574-5p, hsa-miR-421
